microRNA: hsa-miR-142-5p (part 1 of 2)
Species: Homo sapiens
Database: DIANA-TarBase v9

Targets supported by Chimeric fragments (4):
PDLIM1 CEP85L DNAJC1 DNAJA1

Targets supported by Chimeric fragments, HITS-CLIP (3):
IGFBP3, OSBPL3, NEK7

Targets supported by Chimeric fragments, HITS-CLIP, PAR-CLIP (12):
- LCOR (ligand dependent nuclear receptor corepressor)
- RC3H1 (ring finger and CCCH-type domains 1)
- UHMK1 (U2AF homology motif kinase 1)
- ZNF680 (zinc finger protein 680)
- FNDC3B (fibronectin type III domain containing 3B)
- PELI1 (pellino E3 ubiquitin protein ligase 1)
- PTAR1 (protein prenyltransferase alpha subunit repeat containing 1)
- NR3C1 (nuclear receptor subfamily 3 group C member 1)
- EPM2AIP1 (EPM2A interacting protein 1)
- EEA1 (early endosome antigen 1)
- RAB12 (RAB12, member RAS oncogene family)
- TENT4B (terminal nucleotidyltransferase 4B)

Targets supported by Chimeric fragments, HITS-CLIP, PAR-CLIP, qCLASH (1):
HERPUD1

Targets supported by Chimeric fragments, HITS-CLIP, PAR-CLIP, qCLASH, sRNA-Seq (1):
- RAC1 (Rac family small GTPase 1)

Targets supported by Chimeric fragments, HITS-CLIP, PAR-CLIP, sRNA-Seq (9):
- AFF4 (ALF transcription elongation factor 4)
- B2M (beta-2-microglobulin)
- CNOT11 (CCR4-NOT transcription complex subunit 11)
- EAF1 (ELL associated factor 1)
- HIF1A (hypoxia inducible factor 1 subunit alpha)
- MTHFD2 (methylenetetrahydrofolate dehydrogenase (NADP+ dependent) 2, methenyltetrahydrofolate cyclohydrolase)
- PRP4K (pre-mRNA processing factor kinase PRP4K)
- TWF1 (twinfilin actin binding protein 1)
- UBE2V2 (ubiquitin conjugating enzyme E2 V2)

Targets supported by Chimeric fragments, HITS-CLIP, sRNA-Seq (2):
CSTF2, MTDH

Targets supported by Chimeric fragments, PAR-CLIP (7):
- TTC17 (tetratricopeptide repeat domain 17)
- PHKB (phosphorylase kinase regulatory subunit beta)
- TXNL1 (thioredoxin like 1)
- RPRD2 (regulation of nuclear pre-mRNA domain containing 2)
- RGS1 (regulator of G protein signaling 1)
- SOX9 (SRY-box transcription factor 9)
- IFIT5 (interferon induced protein with tetratricopeptide repeats 5)

Targets supported by Chimeric fragments, PAR-CLIP, sRNA-Seq (5):
- CALM2 (calmodulin 2)
- MCL1 (MCL1 apoptosis regulator, BCL2 family member)
- MDM2 (MDM2 proto-oncogene)
- SFT2D1 (SFT2 domain containing 1)
- UBE2A (ubiquitin conjugating enzyme E2 A)

Targets supported by HITS-CLIP (1342):
AACS, ABAT, ABCC1, ABCC5, ABCC9, ABCD2, ABCG2, ABHD17C, ABI2, ABR, ABTB2, ACAA2, ACADSB, ACAP2, ACBD5, ACER2, ACSL3, ACSL6, ACTN1, ACTR3B, ACVR1, ADAMTS9, ADCY1, ADCY9, ADCYAP1,
ADCYAP1R1, ADD1, ADGRB3, ADGRD1, ADGRF5, ADGRL2, ADH1C, ADNP2, ADRA2A, AFAP1, AFF1, AFF3, AGO4, AGPAT5, AGRN, AHDC1, AKAP10, AKAP6, AKT3, ALDH1A3, ALDH5A1, ALG3, ALMS1, ALS2, AMER2,
AMIGO2, AMMECR1L, AMOTL1, AMPH, ANKRD42, ANO8, AP3M2, AP5B1, APBA1, APLN, ARAP3, ARFGEF1, ARFGEF3, ARHGAP11A-SCG5, ARHGAP12, ARHGAP20, ARHGAP23, ARHGAP26, ARHGAP35, ARHGAP42, ARHGAP44, ARHGAP5, ARHGEF10, ARHGEF12, ARHGEF25,
ARHGEF3, ARHGEF9, ARL4A, ARMCX5, ARPP21, ARRDC3, ARSJ, ASAP2, ASB7, ASCC2, ASCL1, ASH2L, ASPA, ASPNAT, ASTN1, ASTN2, ASXL1, ATAD5, ATG12, ATG13, ATP10D, ATP1A2, ATP1A3, ATP2B1, ATP6AP2,
ATP6V0A1, ATP6V0A2, ATP6V1B2, ATP6V1H, ATP7A, ATP8B1, ATRIP, ATRNL1, ATRX, ATXN7, AUTS2, AXIN2, AXL, AZI2, B3GALNT1, B3GNT2, B4GALT4, B4GALT6, BACE1, BACH2, BAIAP2L1, BBS7, BCAP29, BCL7B, BCO2,
BEND6, BHLHE41, BICC1, BIRC6, BLOC1S5-TXNDC5, BMPR2, BRCA2, BRD1, BRINP1, BRSK1, BRSK2, BTF3L4, C1orf21, C1orf216, C1orf56, C2CD4A, C3, C3orf80, C6orf89, C8orf44-SGK3, CA8, CACNA1A, CACNA1B, CACNA2D1, CACNB2,
CACNB4, CACNG3, CACNG7, CADM2, CAMKV, CAMTA1, CAPZB, CARNS1, CASK, CASQ2, CBLL1, CBX4, CCDC186, CCDC50, CCDC85C, CCDC88A, CCDC92, CCN2, CCSER2, CD2AP, CD44, CD68, CDC42BPA, CDC42BPB, CDH1,
CDH11, CDH19, CDKL2, CDKN1C, CDO1, CDON, CDYL, CDYL2, CELF2, CELSR2, CENPI, CEP135, CEP170B, CEP70, CEP76, CH25H, CHD8, CHGA, CHL1, CHN1, CHPT1, CHRM3, CHST1, CHST3, CHSY3,
CILK1, CISD2, CLASP1, CLCN4, CLSTN2, CLVS2, CNDP1, CNDP2, CNKSR1, CNKSR2, CNTN2, CNTNAP2, CNTNAP5, COG8, COL11A1, COL12A1, COL13A1, COL15A1, COL3A1, COL4A4, COMMD3-BMI1, COX19, CPA1, CPD, CPLANE1,
CPNE8, CPS1, CPSF4, CRACDL, CRAMP1, CREB3L1, CREB3L2, CREBBP, CRIM1, CRLF3, CRNKL1, CRTC1, CSGALNACT1, CSNK2A2, CSNK2B, CSPG5, CSTF1, CTDSPL, CTIF, CTNND2, CTSC, CTSL, CTTNBP2, CUL3, CUL4A,
CUL4B, CWC25, CYB5D1, CYB5R1, CYB5R4, CYBRD1, CYP20A1, CYTH3, DBR1, DBT, DCAF10, DCAF6, DCN, DCTD, DCX, DDX52, DDX60, DENND4A, DENND5A, DEPTOR, DGKE, DHX36, DHX57, DIP2A, DIS3L2,
DKK1, DLG2, DMD, DNAAF9, DNAH6, DNAJB11, DNAJC18, DNAJC28, DNAJC6, DNM1, DNM3, DOCK10, DOCK3, DOCK9, DOP1A, DORIP1, DPH5, DPP10, DPP3, DPP8, DPY19L3, DPYD, DPYSL2, DPYSL3, DRP2,
DST, DTWD1, DTWD2, DUS4L-BCAP29, DUSP6, DYM, DYNC2I1, EDIL3, EDNRB, EEF1AKMT2, EFCAB7, EFEMP1, EFHC2, EFL1, EFNA5, EFNB2, EGLN1, EHBP1, EHBP1L1, EHMT1, EIF2S3B, EIF4E2, EIF5A2, ELAPOR2, ELAVL2,
ELFN2, ELL2, ELMOD1, ELOVL6, ELP3, EMC1, EML2, EML5, ENOX1, ENSG00000125695, ENSG00000203546, ENSG00000255639, ENSG00000256206, ENSG00000256500, ENSG00000257921, ENSG00000258529, ENSG00000258539, ENSG00000259900, ENSG00000260371, ENSG00000261147, ENSG00000263020, ENSG00000267228, ENSG00000267561, ENSG00000268083, ENSG00000268173,
ENSG00000268614, ENSG00000273217, ENSG00000281938, ENSG00000283321, ENSG00000283761, ENSG00000284057, ENSG00000284461, ENSG00000285130, ENSG00000285505, ENSG00000285542, ENSG00000285708, ENSG00000285779, ENSG00000285837, ENSG00000285897, ENSG00000285953, ENSG00000285982, ENSG00000285991, ENSG00000286001, ENSG00000286239, ENSG00000287856, ENSG00000287908, ENSG00000288000, ENSG00000288674, ENSG00000289027, ENSG00000289695,
ENTPD5, EPAS1, EPB41L3, EPB41L5, EPCAM, EPHA2, EPHA6, EPHB4, EPHB6, EPHX4, EPS8, ERBB4, ERCC6L2, ERCC8, ERG, ERGIC2, ERMP1, ERO1A, ERO1B, ESPL1, ESRRG, ETV1, EXOC6B, EXT2, F3,
FAABTP, FAF1, FAH, FAM153A, FAM161A, FAM174A, FAM241B, FAM47E, FAM47E-STBD1, FAM50B, FAT1, FAT3, FAT4, FAXC, FBLN1, FBLN7, FBXL16, FBXL17, FBXO38, FBXO44, FCHSD2, FERMT2, FGF14, FGF2, FIBIN,
FLRT3, FLT3, FMC1-LUC7L2, FMN2, FN1, FOS, FOXA1, FOXF1, FOXP1, FOXQ1, FRMD5, FRMD6, FRY, FST, FURIN, FUT9, FXN, G6PC2, GABARAPL1, GABBR1, GABRA3, GABRA5, GABRB1, GABRB2, GABRG2,
GAD2, GASK1B, GATA2, GATA3, GATA6, GBE1, GBP2, GCG, GCNT4, GDA, GDAP2, GDPD1, GFOD1, GGA3, GGT1, GID4, GIT1, GK5, GLIPR2, GLRA3, GLUD1, GLUD2, GNAI1, GNAO1, GNG5,
GOLGA3, GOLGA6L4, GPAT3, GPATCH2L, GPC4, GPCPD1, GPD1, GPD1L, GPHRB, GPM6A, GPM6B, GPR158, GPR3, GPR88, GPRC5A, GPSM2, GREB1L, GREM1, GREM2, GRIA2, GRIA4, GRIN2B, GRK5, GRM3, GRM7,
GTF3C3, GUCY1A2, GUCY1B1, HARS2, HASPIN, HAUS2, HCLS1, HCN1, HDAC4, HDHD2, HDHD3, HEATR5A, HEATR5B, HELQ, HERC1, HERC2, HERC6, HEXD, HGSNAT, HLF, HMOX1, HNF1B, HNRNPLL, HOOK1, HOPX,
HP, HPCAL4, HS6ST3, HSPA12A, HSPA1L, HSPA2, HTR2A, HTRA1, IBTK, IFI30, IFT20, IFT80, IGF1, IGSF9B, IKBKB, IL13RA1, IL17RA, ILDR2, IMMP1L, INPP5K, INTS2, INTU, IQCJ-SCHIP1, IRF2BPL, IRS2,
IRX3, ITFG1, ITGA9, ITGAM, ITM2B, ITPKB, ITPR1, ITPRIP, ITSN1, JKAMP, KALRN, KANK1, KAT6B, KATNBL1, KAZN, KBTBD11-OT1, KBTBD12, KBTBD7, KCNA1, KCNC1, KCNC2, KCNH1, KCNJ2, KCNJ3, KCNJ8,
KCNN2, KCNT2, KCTD10, KCTD21, KCTD8, KDM1A, KDM1B, KDM2A, KDM3A, KDM6A, KIAA0319, KIAA0586, KIAA0930, KIAA1549, KIAA1549L, KIAA1671, KIDINS220, KIF13B, KIF1A, KIF1B, KIF26B, KIF5A, KIF5C, KIRREL1, KITLG,
KLF4, KLF5, KLF9, KLHL4, KLHL5, KRT222, LACC1, LAMA2, LAMA4, LAPTM5, LARP1B, LAS1L, LASP1, LAYN, LCMT1, LDLRAD3, LETMD1, LHX2, LIFR, LIG3, LIMCH1, LIMS2, LMBRD2, LMO2, LOC128706666,
LONRF2, LOX, LPCAT2, LPGAT1, LRIG2, LRP1, LRP11, LRP1B, LRRC7, LRRC8A, LRRFIP2, LRRK2, LRRTM3, LSM14B, LTBP1, LTBR, LTN1, LY75, LY75-CD302, MAGI2, MAL, MAL2, MAMDC2, MAN2A1, MAP10,
MAP1A, MAP2, MAP2K1, MAP3K1, MAP3K20, MAP3K9, MAP4K5, MAP7, MAPK10, MAPK8, MAPKBP1, MAPRE3, MAPT, MARF1, MARK1, MAST1, MAST4, MATN2, MATR3, MBD2, MBOAT1, MBOAT2, MBTD1, MBTPS2, MCPH1,
MCU, ME2, ME3, MEAF6, MECOM, MED10, MED14, MED24, MEF2C, MEGF10, MEGF8, MEGF9, MEIS2, MEST, METTL14, MEX3D, MFAP3L, MFHAS1, MFN1, MFSD1, MGA, MGST3, MICAL1, MIDN, MLLT10,
MMAA, MMP16, MMUT, MOB3B, MPDZ, MRPS30, MRPS33, MRTFA, MTA3, MTARC1, MTM1, MTMR10, MTMR2, MTURN, MX1, MYBL1, MYBPC3, MYCN, MYH10, MYH6, MYNN, MYO1B, MYO1C, MYO3A, MYO6,
MYORG, MYT1L, N4BP2, NAA25, NAB1, NABP1, NADK, NAF1, NALCN, NAMPT, NAPA, NBEA, NCAM2, NCBP3, NCKAP5, NCOA1, NCOA7, NCOR1, NDC80, NDRG2, NDRG4, NDST3, NDUFA10, NDUFA9, NDUFAF1,
NECAB1, NECAP1, NECTIN4, NEDD9, NEK10, NEK6, NELL2, NEXMIF, NFKB2, NFS1, NFYA, NHEJ1, NIPA1, NIPAL3, NLK, NLRP1, NMNAT2, NOG, NOM1, NOTCH3, NOVA1, NOVA2, NPAS2, NPC1, NPFFR2,
NR2C2, NRAP, NRBP1, NRP1, NRP2, NRROS, NRXN1, NRXN3, NSFL1C, NT5C2, NTN4, NTPCR, NTRK3, NUCB2, NUDT12, NUMB, NUP93, NYAP2, ODF2, OLFM4, OLR1, ONECUT2, OPA1, OPCML, OSBPL2,
OSBPL6, OSGEP, OXCT1, OXSM, P3R3URF-PIK3R3, PABPC3, PACS1, PAK1, PAK5, PALLD, PAM, PAN2, PARVA, PATJ, PCDH8, PCDHB15, PCDHB16, PCDHGA6, PCGF5, PCLO, PCM1, PCNX2, PCOLCE2, PCSK1, PCSK2,
PDE10A, PDE3A, PDE7A, PDE7B, PDGFC, PDGFRA, PEAK1, PEG10, PEG3, PEMT, PEPD, PEX5, PFKL, PGAP1, PGAP4, PGM2L1, PHACTR1, PHF20L1, PHF3, PHLDA1, PHLDA2, PHLDB2, PHLPP2, PHTF1, PHTF2,
PHYHIPL, PIGA, PIGG, PIGP, PIGT, PIK3C3, PIK3CB, PIK3R2, PIK3R3, PIP5K1B, PKP4, PLA2G15, PLCB1, PLCL1, PLCXD3, PLD5, PLEKHA1, PLEKHA5, PLEKHH1, PLP1, PLPPR4, PLSCR4, PLXNA2, PLXNB1, PLXNC1,
PNPLA4, PNPLA6, PODXL, POLE2, POLK, POLR3E, POLR3F, POMK, POU3F2, POU3F3, POU3F4, PPFIA2, PPM1E, PPM1K, PPP1R16B, PPP1R3C, PPP2R3A, PPP2R5A, PPP2R5C, PRDM5, PREP, PREX2, PRKACA, PRKACB, PRKAR2B,
PRKCA, PRKCE, PRKG1, PRMT9, PROS1, PRPSAP2, PRRX1, PRUNE1, PRUNE2, PRXL2A, PSD3, PSMA2, PTBP2, PTCHD4, PTGFR, PTGFRN, PTGR3, PTK2, PTK7, PTP4A1, PTPN14, PTPN21, PTPN3, PTPN5, PTPRB,
PTPRD, PTPRG, PTPRM, PTPRN, PTPRN2, PTPRO, PTPRR, PTPRZ1, PTX3, PXN, QSOX2, R3HDM1, RAB22A, RAB30, RAB3C, RABGAP1, RABGAP1L, RAD54L2, RANBP3, RAPGEF2, RAPGEF4, RAPGEF5, RAPGEF6, RASA3, RASL11B,
RBFOX3, RBM18, RBM27, RBM34, RBP7, RBPJ, RDH14, REG1A, REPS2, RETREG3, REV1, RFFL, RFX3, RGCC, RGL1, RGPD5, RGPD6, RGS4, RGS5, RIMS1, RIMS2, RIPK2, RLF, RMI1, RNF103-CHMP3,
RNF115, RNF121, RNF128, RNF14, RNF145, RNF152, RNF180, RNF182, RNF39, RNF43, ROR1, RP2, RPGRIP1L, RPS10-NUDT3, RSPO3, RSPRY1, RTEL1-TNFRSF6B, RTF2, RWDD4, RXRA, RYR2, S1PR5, SAMHD1, SAT1, SATB2,
SAV1, SCARB2, SCD5, SCG2, SCG3, SCG5, SCGN, SCHIP1, SCML2, SCN1A, SCN2A, SCN3A, SCN3B, SDC1, SEC16A, SECISBP2, SEH1L, SEMA6D, SENP7, SEPSECS, SEPTIN3, SEPTIN7, SERPINE2, SESN3, SETD2,
SETDB2, SETX, SFMBT1, SGIP1, SGK1, SGMS1, SGSM2, SH3BP5, SH3GL3, SH3RF1, SH3RF3, SHANK2, SHISA2, SHPRH, SIAE, SKI, SLC16A10, SLC16A3, SLC17A6, SLC22A23, SLC24A2, SLC25A16, SLC25A25, SLC2A1, SLC35C1,
SLC35F1, SLC36A4, SLC38A5, SLC38A6, SLC40A1, SLC45A1, SLC46A3, SLC4A10, SLC4A7, SLC5A11, SLC61A1, SLC6A12, SLC6A13, SLC7A8, SLC9A1, SLC9A6, SLF1, SLITRK4, SLITRK5, SLX4IP, SMAD1, SMARCD3, SMIM14, SMIM17, SMIM43,
SMOC1, SMYD1, SMYD4, SNAP91, SNTG1, SNX13, SNX19, SORBS1, SORCS2, SORL1, SORT1, SOX11, SP3, SPARCL1, SPATA2, SPECC1L, SPEF2, SPIRE1, SPON1, SPR, SPRY1, SPRY2, SPRY3, SPRYD7, SPTY2D1,
SRBD1, SRCIN1, SRGAP2, SRP54, SRSF12, SSBP3, SSTR2, ST6GAL2, STAG1, STAM, STAT1, STC1, STEAP3, STX17, STX3, STXBP5L, SUCO, SUGP1, SUGT1, SUSD1, SV2B, SVIL, SYBU, SYNE1, SYNE2,
SYNJ2BP, SYNPO, SYNPR, SYP, SYT16, SYT4, TAB3, TADA2B, TAF2, TAF4B, TAFA1, TAFA2, TAL1, TANC2, TAOK3, TARBP2, TBC1D1, TBC1D12, TBC1D22B, TBC1D2B, TBC1D9, TBCK, TBL1XR1, TCAIM, TCIRG1,
TCTN3, TDRD7, TEAD1, TEAD2, TEC, TEFM, TENM1, TENM2, TENM3, TENM4, TEX2, TFB2M, TFEB, TGFB2, TGM2, THADA, THAP10, THRA, THSD7B, TIAM1, TIAM2, TICAM1, TIMM21, TIMP3, TJP1,
TK2, TLCD4, TLCD5, TM6SF1, TM9SF1, TMED8, TMEM108, TMEM135, TMEM144, TMEM158, TMEM178A, TMEM178B, TMEM242, TMEM243, TMEM35A, TMEM44, TMEM59, TMEM64, TMEM65, TMEM8B, TMOD1, TMOD2, TMT1A, TMTC2, TMTC3,
TMUB2, TNFRSF12A, TNFRSF19, TNFRSF6B, TNK2, TNS3, TOP3A, TOR1B, TP53INP2, TPP1, TPPP, TREX1, TRHDE, TRIB2, TRIM24, TRIM32, TRIM36, TRIM59-IFT80, TRIOBP, TRO, TRPC4, TRPS1, TSC1, TSC2, TSC22D1,
TSC22D2, TSLIG3B, TSPAN5, TSPYL4, TTC39A, TTC39C, TTN, TULP3, TUT1, TUT4, TUT7, TVP23C-CDRT4, TXNDC5, TXNIP, UACA, UBA6, UBA7, UBE4B, UBR2, UBR4, UBXN2B, UNC80, UQCC1, URB1, USF2,
USP42, USP47, USP54, UTRN, UVSSA, UXS1, VAV2, VCAN, VCPIP1, VIP, VMP1, VPS11, VPS13C, VPS13D, VPS4B, VPS50, VSTM2A, VWA1, VWC2, VWF, WASF3, WBP2, WDFY3, WDPCP, WDR17,
WDR19, WDR20, WDR7, WDR89, WDSUB1, WFS1, WIPF3, WIPI2, WNT2B, WNT3, WNT9A, WWC2, XPO4, YAP1, YEATS2, YIPF4, YLPM1, YPEL2, YTHDC2, ZBTB1, ZBTB14, ZBTB16, ZBTB2, ZBTB4, ZBTB44,
ZC3H14, ZC3H6, ZCCHC10, ZCCHC14, ZDHHC2, ZDHHC4, ZDHHC6, ZFAND6, ZFAT, ZFC3H1, ZFHX4, ZMYM1, ZNF10, ZNF106, ZNF121, ZNF142, ZNF17, ZNF18, ZNF207, ZNF277, ZNF331, ZNF354C, ZNF365, ZNF385B, ZNF385D,
ZNF415, ZNF431, ZNF516, ZNF521, ZNF528, ZNF557, ZNF565, ZNF576, ZNF778, ZNF786, ZNF831, ZNF875, ZNRF3, ZSWIM1, ZSWIM6, ZSWIM8, ZZEF1

Targets supported by HITS-CLIP, Luciferase Reporter Assay, PAR-CLIP, Western Blot, qPCR (1):
- NFE2L2 (NFE2 like bZIP transcription factor 2)

Targets supported by HITS-CLIP, PAR-CLIP (767):
ABCA1, ABCA3, ABHD13, ABHD17B, ABHD18, ABHD2, ABI1, ABL2, ACACA, ACTL6A, ACVR1C, ACVR2B, ADAM10, ADAM22, ADGRL3, AFTPH, AGAP1, AGFG1, AGK, AGO2, AGPAT3, AHI1, AKAP11, AKAP13, ALDH6A1,
ALG13, ALG9, ANKH, ANKIB1, ANKRD12, ANKRD13C, ANKRD33B, ANKRD44, AP4E1, AP5M1, APAF1, APC, APPBP2, APPL2, ARFGEF2, ARFIP1, ARHGAP18, ARHGEF6, ARID1B, ARID4B, ARID5B, ARIH1, ARMC8, ASH1L, ATE1,
ATF7IP, ATL3, ATM, ATMIN, ATP11B, ATP2B4, ATP8A1, ATR, ATXN1, BAMBI, BAZ2B, BLTP1, BMP2K, BMPR1A, BMPR1B, BOD1L1, BRAF, BRWD1, BRWD3, BTBD10, BTBD9, BTG1, BTG2, C21orf91, C3orf70,
CACUL1, CAMK4, CAPRIN2, CASP3, CASP7, CAV1, CCDC6, CCDC93, CCND1, CCND2, CCNT2, CCP110, CCPG1, CD200R1, CD274, CD9, CDADC1, CDC37L1, CDC42SE2, CDC73, CDH8, CDK12, CDK13, CDK17, CDK6,
CDKN1A, CDKN2C, CEMIP2, CEP120, CEP43, CHD6, CHD9, CHIC1, CHKA, CHMP3, CHMP7, CHST11, CISH, CIT, CLASP2, CLN5, CLOCK, CNEP1R1, CNNM2, CNOT12, CNOT6L, CNST, COBLL1, COG3, CPEB2,
CPEB3, CPEB4, CPSF2, CREB1, CREBRF, CRIPT, CRYBG3, CSNK1G3, CSNK2A1, CSRNP3, CTDSPL2, CTSA, CUL2, CYLD, CYP1B1, CYP4V2, CYRIB, DCBLD2, DCP2, DCUN1D1, DCUN1D4, DDHD1, DDI2, DENND10, DENND1B,
DENND4C, DERL1, DERL2, DGKH, DHX35, DHX8, DIDO1, DIP2B, DMTF1, DMXL1, DNAJC10, DNAJC13, DNAL1, DNMT3A, DPY19L1, DSTYK, DUSP16, DUSP7, DYNLL2, DYRK2, E2F7, EBAG9, ECH1, EDEM1, EEF2K,
EFCAB14, EFR3A, ELF1, ELF2, ELK3, ELOVL1, EMSY, ENC1, ENPP4, ENSG00000254692, EP300, EPC2, EPS15, ERAP1, ERBIN, ERC1, ERC2, ERF, ERLIN2, ETNK1, ETS1, ETV5, EVI5, EXOC5, FAM107B,
FAM117B, FAM120C, FAM135A, FAM13B, FAM168A, FAM3C, FBN1, FBXL4, FBXO21, FBXO3, FBXO30, FBXO8, FBXW7, FCHO1, FEM1C, FERRY3, FGD4, FGF13, FGFR1OP2, FKBP7, FLNB, FMNL2, FNIP1, FOSL1, FOSL2,
FOXJ3, FOXK1, FOXN2, FOXO3, FRS2, FRYL, FSD1L, FYCO1, FZD1, FZD3, FZD6, GAB1, GABPB2, GABRA2, GAN, GAPVD1, GAS7, GBF1, GFPT1, GGNBP2, GIGYF2, GIT2, GLCCI1, GLCE, GLS,
GMDS, GNB4, GNB5, GOLGA8A, GOLM2, GPATCH8, GPBP1L1, GPD2, GPR155, GPR180, GPR27, GPR37, GSK3B, GSPT2, GSTCD, GTF2A1, GTF2I, H4C4, HAPSTR1, HAUS3, HBP1, HECA, HECTD1, HECW2, HELZ,
HERC4, HIPK1, HIPK3, HIVEP1, HIVEP2, HMGCLL1, HS2ST1, HSPA4L, HTT, HYCC2, IFIT2, IGF2BP3, IKZF3, IL6ST, ING3, INO80D, INPP5A, IPMK, IPO11, IQGAP2, IQSEC1, IRF9, ITCH, ITGB8, ITPRIPL2,
ITSN2, JADE1, JAG1, JMY, KANSL1, KANSL2, KAT6A, KBTBD2, KBTBD4, KBTBD6, KDM5B, KIF2A, KIF3A, KLF10, KLF11, KLF3, KLF6, KLHDC10, KLHL11, KLHL15, KLHL20, KLHL24, KLHL42, KLHL7, KMT2A,
KMT2C, KMT2D, KRAS, KRIT1, LACTB, LATS1, LATS2, LCLAT1, LCORL, LDLR, LDLRAD4, LEMD3, LEO1, LEPROT, LGR4, LIMA1, LIMS1, LIN54, LIN7C, LMBR1, LNPEP, LOC128125822, LPCAT1, LRP12, LRP6,
LRPPRC, LRRC1, LRRC8B, LYSMD3, LYST, MACF1, MACROH2A1, MAN1A1, MAN1A2, MAP1B, MAP3K2, MAP3K5, MAPK14, MAPK6, MAPKAPK5, MARK3, MAT2B, MBNL1, MBNL2, MCTP1, MDM4, MED13, MED13L, MET, METTL6,
MEX3B, MICB, MIER3, MIGA1, MINDY2, MIOS, MMD, MMS22L, MON2, MORC3, MRPL42, MRTFB, MSANTD4, MSL2, MTCL2, MTLN, MTMR6, MTNAP1, MX2, MYO10, MYO5A, NAA30, NAPB, NAPEPLD, NAV1,
NCEH1, NCK2, NCKAP1, NCOA2, NCOA6, NEDD1, NEDD4L, NFAT5, NFIA, NFIB, NHLRC2, NHLRC3, NIN, NIPBL, NKD1, NLGN1, NLN, NOTCH2, NSD3, NSL1, NSUN3, NT5C1B-RDH14, NUDT3, NUP214, NXF1,
OGFRL1, OSBPL8, OTUD1, OTUD6B, OXR1, PABIR1, PAG1, PALB2, PALS1, PAN3, PANK2, PARP9, PAWR, PBXIP1, PCDH17, PCDH9, PCDHGA10, PCMTD1, PCNX1, PCNX4, PDE12, PDE5A, PDIK1L, PDK3, PDLIM5,
PDPR, PDS5B, PDZD2, PFKP, PGM2, PHC3, PHF20, PHLDA3, PIAS1, PIAS2, PIGX, PIK3C2B, PIK3CA, PIK3R1, PIKFYVE, PIP4K2A, PLAG1, PLEKHA2, PLEKHF2, PLPP1, PLXDC2, PNRC1, PON2, POU2F1, PPIP5K2,
PPM1D, PPP1R12A, PPP2CB, PPP3CB, PRDM1, PRDM2, PRKAA1, PRKAG2, PRKAR1A, PRKCB, PRMT3, PRR14L, PRRC1, PSEN1, PSMA1, PSMD5, PTEN, PTPN4, PTPRJ, PURA, PURB, PUS7L, PWWP2A, QKI, RAB11FIP1,
RAB3GAP2, RAB8B, RAD17, RASA1, RASA2, RBM12B, RBM28, RBM47, RBM48, RBMS1, RBSN, RC3H2, RCOR1, RECK, REEP3, REL, RELCH, RELN, RERE, RETREG2, REV3L, RFX7, RHOC, RICTOR, RIMOC1,
RIOX2, RMDN1, RMDN3, RMP64, RNF139, RNF141, RNF19A, RNF213, RNF217, RNF24, ROCK2, RORA, RORB, RPS6KA3, RPS6KA4, RPS6KA5, RPS6KC1, RRAS2, RREB1, RSBN1, RSF1, SACK1D, SACM1L, SAMD12, SAMD4B,
SAMD8, SBNO1, SCAF11, SCAMP1, SCN8A, SDHA, SEC24A, SECISBP2L, SEL1L3, SEMA4F, SENP5, SERAC1, SERPINB9, SESN1, SFT2D2, SGK3, SGO2, SGTB, SH3BGRL2, SH3KBP1, SHOC2, SIPA1L1, SKIL, SLC11A2, SLC12A2,
SLC15A4, SLC16A7, SLC17A5, SLC23A2, SLC25A24, SLC25A30, SLC25A32, SLC25A36, SLC25A46, SLC26A2, SLC30A1, SLC30A4, SLC35A5, SLC35D1, SLC35F5, SLC36A1, SLC39A1, SLC41A2, SLC5A3, SLC6A6, SLC71A1, SLC9A7, SMAD2, SMAD7, SMAP1,
SMCHD1, SMCR8, SMG1, SMURF2, SNAPC1, SNIP1, SNTB2, SNX14, SNX16, SNX18, SNX25, SNX27, SNX30, SOAT1, SOCS1, SOCS5, SOWAHC, SP4, SPAST, SPIN4, SPOPL, SPPL3, SPRED1, SPRY4, SPSB1,
SPTBN1, SPTLC1, SREK1, SRGN, SRPK2, SS18L1, SSBP2, SSH1, SSH2, SSX2IP, STAM2, STARD13, STAT3, STAT5B, STIL, STK24, STK3, STK38L, STRBP, STRN, STRN3, STXBP3, STXBP5, STYX, SUN1,
SUPT20H, SUSD6, SYNJ1, SYT1, SYT14, TANC1, TAOK1, TAPT1, TBC1D20, TBCEL, TENT5C, TET1, TET2, TFPI, TGFBR1, TGFBRAP1, TGIF1, THBS1, TIPARP, TMCC1, TMEM106B, TMEM131, TMEM181, TMEM245, TMEM267,
TMEM39A, TMF1, TMX3, TNFAIP3, TNKS, TNRC6B, TNRC6C, TOGARAM1, TOX, TP53INP1, TPP2, TRAPPC13, TRIM2, TRIM23, TRIM26, TRIM44, TRIO, TRPC1, TTBK2, UBE2D1, UBE2Q2, UBE3A, UBR1, UBR3, UGCG,
UHRF2, ULK1, USP3, USP31, USP34, USP37, USP38, USP53, USP6NL, USP9Y, VAPA, VAPB, VEGFA, VEZF1, VPS13B, VPS36, VPS37B, VPS54, WASL, WDFY1, WDR3, WDR47, WEE1, WIPF1, WWP1,
XIAP, XPR1, ZBED4, ZBED6, ZBTB10, ZBTB11, ZBTB34, ZBTB38, ZBTB41, ZBTB43, ZBTB47, ZC3H12C, ZDHHC18, ZDHHC21, ZEB2, ZFHX3, ZFP14, ZFP36, ZFP36L1, ZFYVE16, ZFYVE21, ZKSCAN1, ZMIZ1, ZMYM2, ZMYM5,
ZNF148, ZNF236, ZNF253, ZNF264, ZNF275, ZNF326, ZNF367, ZNF382, ZNF592, ZNF608, ZNF652, ZNF655, ZNF724, ZNF780A, ZNF827, ZNRF2, ZYG11B

Targets supported by HITS-CLIP, PAR-CLIP, qCLASH (3):
- DPY19L4 (dpy-19 like 4)
- PIP4K2C (phosphatidylinositol-5-phosphate 4-kinase type 2 gamma)
- USP25 (ubiquitin specific peptidase 25)

Targets supported by HITS-CLIP, PAR-CLIP, qCLASH, sRNA-Seq (6):
ATP1B3, ATP2A2, CAPZA1, FAM199X, RAB10, SERBP1

Targets supported by HITS-CLIP, PAR-CLIP, sRNA-Seq (412):
AAGAB, AASDHPPT, ABHD10, ACOT7, ACTN4, ACTR2, ADIPOR1, ADIPOR2, ADNP, AGL, AHCTF1, ANLN, ANXA7, AP1G1, AP3M1, ARL6IP1, ARL8B, ARPP19, ASCC3, ASPM, ATP5PB, BAZ1A, BAZ2A, BBX, BCAT1
